# PMC7889351-6664453.f1.docx-26-Up-regulated In Lymphoma 6

Organism: Homo sapiens
Source: Enrichr library Rummagene signatures
Set type: gene sets mined from supplementary tables of open-access papers
Resource: https://rummagene.com/

Labelled up (21):
- CAPN2 (calpain 2)
- CCL20 (C-C motif chemokine ligand 20)
- CCR1 (C-C motif chemokine receptor 1)
- CD40 (CD40 molecule)
- CD44 (CD44 molecule (IN blood group))
- DUSP4 (dual specificity phosphatase 4)
- EZR (ezrin)
- F3 (coagulation factor III, tissue factor)
- GSTM1 (glutathione S-transferase mu 1)
- GSTM5 (glutathione S-transferase mu 5)
- HMOX1 (heme oxygenase 1)
- ICAM1 (intercellular adhesion molecule 1)
- IER3 (immediate early response 3)
- IL33R (interleukin 33 receptor)
- KLF6 (KLF transcription factor 6)
- MAFF (MAF bZIP transcription factor F)
- MFGE8 (milk fat globule EGF and factor V/VIII domain containing)
- NR4A3 (nuclear receptor subfamily 4 group A member 3)
- SCARB1 (scavenger receptor class B member 1)
- SERPINF1 (serpin family F member 1)
- SGK1 (serum/glucocorticoid regulated kinase 1)

Study: PMC7889351
